MP:0000811 hippocampal neuron degeneration
Mus musculus, Enrichr library MGI Mammalian Phenotype 2017

Set type: genes associated with a phenotype

Genes (14):
- Gria2 (glutamate receptor, ionotropic, AMPA2 (alpha 2))
- Ctsd (cathepsin D)
- Cav1 (caveolin 1, caveolae protein)
- Bmi1 (Bmi1 proto-oncogene, polycomb ring finger)
- Slc12a6 (solute carrier family 12, member 6)
- Inpp4a (inositol polyphosphate-4-phosphatase, type I)
- Clcn3 (chloride channel, voltage-sensitive 3)
- Epm2a (epilepsy, progressive myoclonic epilepsy, type 2 gene alpha)
- Hpca (hippocalcin)
- Abcb1b (ATP-binding cassette, sub-family B member 1B)
- Fshr (follicle stimulating hormone receptor)
- Clcn7 (chloride channel, voltage-sensitive 7)
- Stambp (STAM binding protein)
- Prkn (parkin RBR E3 ubiquitin protein ligase)
